Gene set: hsa-miR-1910
Species: Homo sapiens
Database: Harmonizome dataset TargetScan Predicted Nonconserved microRNA Targets
Description: microRNA 1910. microRNAs (miRNAs) are short (20-24 nt) non-coding RNAs that are involved in post-transcriptional regulation of gene expression in multicellular organisms by affecting both the stability and translation of mRNAs. miRNAs are transcribed by RNA polymerase II as part of capped and polyadenylated primary transcripts (pri-miRNAs) that can be either protein-coding or non-coding. The primary transcript is cleaved by the Drosha ribonuclease III enzyme to produce an approximately 70-nt stem-loop precursor miRNA (pre-miRNA), which is further cleaved by the cytoplasmic Dicer ribonuclease to generate the mature miRNA and antisense miRNA star (miRNA*) products. The mature miRNA is incorporated into a RNA-induced silencing complex (RISC), which recognizes target mRNAs through imperfect base pairing with the miRNA and most commonly results in translational inhibition or destabilization of the target mRNA. The RefSeq represents the predicted microRNA stem-loop. [provided by RefSeq, Sep 2009] (NCBI Entrez Gene Database, 100302261)
Link: http://www.targetscan.org/cgi-bin/targetscan/vert_70/targetscan.cgi?mirg=hsa-miR-1910
Set type: microRNA
Association: target gene-microRNA associations predicted using nonconserved miRNA seed sequences
Measurement: association by computational motif search

Genes (395):
GPR161, FAM76A, PRRG3, GLO1, ATG10, MGARP, CCDC186, PTPRK, GLDC, WDR17, GPR183, VWA3B, SMIM7, TLCD3A, CALU, SMG7, ZNF662, GDF2, CDC14B, GCSH, SLC49A4, ALOX15, DLC1, UTP25, TTC19,
HEXIM1, NEU1, VPS39, MBTPS2, BAAT, MBTD1, CHRM5, LCP2, FCF1, ANGPTL7, CNPPD1, MTHFD2, MS4A12, ASTE1, TMEM167A, KMT5B, DCAF4, PIK3C2A, DCAF4L2, CDS1, PPP1R13B, ABCB11, CRIPAK, ZBTB2, WDR36,
DENND10, DCAF4L1, SRP72, SKA3, ABLIM1, TMEM222, THPO, NCAPG, UBR2, XPO4, CDC25B, PCYOX1L, POLR2D, MEA1, ZFP30, EDA2R, DNAH5, WNT9B, JCHAIN, CAPNS2, R3HCC1L, TFAP2E, PCLO, CD200, CIDEC,
ZNF274, TM4SF1, CSMD1, CEP43, ZDHHC16, GCC1, ITGA6, HGSNAT, CDK19, PDE4DIP, ZNF688, LTK, TNIK, APOBEC3F, PDGFB, SLC4A9, LOXL4, CCT5, CARS1, MCEMP1, GLIS3, DLX4, ZFP36L1, CAP1, TRAP1,
DNAH2, SEC16B, ID4, TACR1, SLC15A2, GTF2H3, DCAF8, CRADD, ASAP3, NUFIP1, RAB22A, SPG21, RSAD1, FBN3, KDM8, MARCKS, PPP1R2, PODNL1, MYL9, BFAR, SOAT2, TBX21, RNPEP, PPTC7, DSN1,
HDAC3, GOT1, LRRC32, ZBTB41, CCKBR, TSPAN32, MRPS24, URGCP-MRPS24, GPR39, RAP2A, MGAT4A, POU4F2, FBXL2, LRRC10B, LETMD1, CABLES2, PRSS46P, SIM1, DENND5A, CALCR, STN1, TJP2, RNF20, NLRX1, ZBED2,
SAXO6, TCIM, MFAP3L, ZFP57, P2RY8, MAP2K7, PRR27, FGG, LRRC37A3, SLC52A3, ZNF687, ZNF197, LPAR2, SAMD12, TM9SF1, TMLHE, NDOR1, C1RL, FNDC5, PLG, FCAR, CIMAP3, AKT3, SH3BP4, MIMS1,
CDKL4, SRF, ASB14, STING1, CFAP65, AKR7L, LYPD6B, SNX7, ZNF512, L3HYPDH, DOCK8, ZBTB38, DNAJC22, NPEPL1, PTN, C9, SASH1, WNT10A, FKBP1A, WFIKKN2, PEX14, LAMC1, CYP2U1, ECT2L, SERPINB8,
KLF6, SACK1C, NR3C2, IGFBP4, GOPC, ALS2, ZNF865, WT1, COL5A3, C10orf105, DOLPP1, ZBED1, ITGB1BP1, ABCD4, HSPB8, HCAR3, RAD21, HOXB3, CDK18, MEOX1, DPM2, INKA2, ARHGAP1, ZFYVE21, TSR3,
GPR35, SCNN1G, PLD2, SHOX, MIS12, TJAP1, ZNF627, ZNF764, CDK5R1, HSPA12B, ASGR2, KSR2, PNMA8B, MKX, HOXA3, PCDH18, MRPL15, KNDC1, UHMK1, ACACA, GUCY1A1, SLC5A6, LAMC3, ADAP2, LRRN4CL,
ELP6, TSPAN3, ZC3H7B, SRPX2, TMEM192, ARHGEF4, TNRC6C, SLC22A4, DNAJA1, AHSA2P, CCL13, ARHGEF15, NGF, SLC35B3, THNSL2, DPYD, BIVM, CHAC1, AP3D1, AMPD3, ZNF483, HCAR2, MOB4, MTMR1, KCNE1,
HSPE1-MOB4, TMEM132D, WDR33, KCNA4, AK2, DNAJB4, SCN11A, ADGRB1, CHM, RPH3A, ARNT, SPSB3, BTBD7, BRMS1, TMEM163, GPRC5B, HOMER1, DCANP1, STMN1, ESRRB, PCDHB6, RBM23, FZD2, CELF1, SPTBN1,
ARSJ, EIF4E1B, SREK1IP1, ANKRD13C, CFAP77, NHLRC2, KIF13B, EID2, CCDC88C, REEP2, HERC2, RAB3D, PODXL, NATD1, CD8B, MIX23, TLCD3B, EPB41L4A, MATN1, SDHC, SCAF11, CFAP119, SCN3B, CMTM6, TSHZ3,
GRPEL1, TIPE1, PLD1, CDH4, CAB39L, CD164, EGFR, PTX3, LRRTM3, ISOC1, ZNF232, MAPKAPK5, ZNF577, DPP6, PPAN-P2RY11, KIAA0319, CREBRF, ZNF211, CHUK, NAB1, NPY2R, CRMP1, TXNRD3, RHPN2, WDR3,
P2RY11, ZBTB45, ESM1, SNX21, ADGRG1, EMC1, ANAPC7, KIF1C, TLL1, KDM3A, ZXDC, KIF11, UNC119B, KBTBD3, TRAK1, MAT1A, GPX8, FCRL4, SPRYD4, MOSPD1, HNRNPA1L2, GTF3A, ORAI2, CALM3, TMCC3,
SRR, PIGK, PIGY, ZNF549, NAA30, ARID4B, RIN2, EMX2, LYRM4, ARHGAP29, ELF3, BRI3, FAHD1, LGSN, CDH6, SH3RF1, MSH2, RBM47, AP4M1, SMARCA4
